Gene list: TLR3
Species: Homo sapiens
Database: Harmonizome dataset Pathway Commons Protein-Protein Interactions
Description: toll-like receptor 3. The protein encoded by this gene is a member of the Toll-like receptor (TLR) family which plays a fundamental role in pathogen recognition and activation of innate immunity. TLRs are highly conserved from Drosophila to humans and share structural and functional similarities. They recognize pathogen-associated molecular patterns (PAMPs) that are expressed on infectious agents, and mediate the production of cytokines necessary for the development of effective immunity. The various TLRs exhibit different patterns of expression. This receptor is most abundantly expressed in placenta and pancreas, and is restricted to the dendritic subpopulation of the leukocytes. It recognizes dsRNA associated with viral infection, and induces the activation of NF-kappaB and the production of type I interferons. It may thus play a role in host defense against viruses. Use of alternative polyadenylation sites to generate different length transcripts has been noted for this gene. [provided by RefSeq, Jul 2008] (NCBI Entrez Gene Database, 7098)
Link: http://www.ncbi.nlm.nih.gov/gene/7098
Set type: interacting protein
Association: protein-protein associations from low-throughput or high-throughput protein-protein interaction data
Measurement: association by data aggregation

Genes (42):
- BIRC2 (baculoviral IAP repeat containing 2)
- BIRC3 (baculoviral IAP repeat containing 3)
- CASP8 (caspase 8)
- CD14 (CD14 molecule)
- CHUK (component of inhibitor of nuclear factor kappa B kinase complex)
- CSK (C-terminal Src kinase)
- EIF2AK2 (eukaryotic translation initiation factor 2 alpha kinase 2)
- IKBKB (inhibitor of nuclear factor kappa B kinase subunit beta)
- IKBKG (inhibitor of nuclear factor kappa B kinase regulatory subunit gamma)
- IRAK2 (interleukin 1 receptor associated kinase 2)
- IRF3 (interferon regulatory factor 3)
- IRF7 (interferon regulatory factor 7)
- MAP2K6 (mitogen-activated protein kinase kinase 6)
- MAP3K7 (mitogen-activated protein kinase kinase kinase 7)
- MBL2 (mannose binding lectin 2)
- MYD88 (MYD88 innate immune signal transduction adaptor)
- PIK3R1 (phosphoinositide-3-kinase regulatory subunit 1)
- PTPN11 (protein tyrosine phosphatase non-receptor type 11)
- RIPK1 (receptor interacting serine/threonine kinase 1)
- RIPK3 (receptor interacting serine/threonine kinase 3)
- RNF216 (ring finger protein 216)
- RPS27A (ribosomal protein S27a)
- SARM1 (sterile alpha and TIR motif containing 1)
- SRC (SRC proto-oncogene, non-receptor tyrosine kinase)
- SYK (spleen associated tyrosine kinase)
- TAB2 (TGF-beta activated kinase 1 (MAP3K7) binding protein 2)
- TBK1 (TANK binding kinase 1)
- TICAM1 (TIR domain containing adaptor molecule 1)
- TICAM2 (TIR domain containing adaptor molecule 2)
- TOLLIP (toll interacting protein)
- TRAF3 (TNF receptor associated factor 3)
- TRAF6 (TNF receptor associated factor 6)
- TRIL (TLR4 interactor with leucine rich repeats)
- TRIM69 (tripartite motif containing 69)
- UBA52 (ubiquitin A-52 residue ribosomal protein fusion product 1)
- UBB (ubiquitin B)
- UBC (ubiquitin C)
- UBE2D1 (ubiquitin conjugating enzyme E2 D1)
- UBE2D2 (ubiquitin conjugating enzyme E2 D2)
- UBE2D3 (ubiquitin conjugating enzyme E2 D3)
- UBE2N (ubiquitin conjugating enzyme E2 N)
- UBE2V1 (ubiquitin conjugating enzyme E2 V1)
